MSX1 (msh homeobox 1)
Homo sapiens, ChEA3 tissue library, hematopoietic

Content: genes co-expressed with the factor in samples of this tissue

Co-expressed genes (300):
SPATA4, ZNF688, RP4-569D19.5, BTBD9, LMO3, RP11-93O17.2, CELF4, GABBR2, FADS3, PDGFA, SDC3, CACNA1D, PPM1N, MIXL1, BCDIN3D, SOX11, RP11-113I24.1, HEPACAM, KLLN, MTHFD2P1, CTD-2062F14.2, RP11-507A3.1, AC087499.8, CH17-184J24.5, AC063956.1,
AC063956.2, RP13-177J6.1, RP13-177J6.2, RP11-483E23.12, RP11-536P16.11, IGHVII-62-1, RP11-17E15.1, TSPY21P, FXYD6P3, RP11-627K11.5, RP11-529J17.5, AC087651.1, GS1-388B5.8, CTD-2057D4.2, AC005042.1, AC006499.9, AC007322.5, AC008622.1, AC008641.1, AC011380.1, AC012363.1, AC016734.1, AC018902.1, AC022210.1, AC026449.1,
AC055866.1, AC069499.1, AC073130.2, AC091304.1, AC098784.1, AC104581.1, AC105009.1, AC126407.1, AL049872.1, AL138751.1, AL158839.1, AL356135.1, AP001888.1, CR759815.1, CR847794.1, CT476828.15, CT476828.7, CT476828.8, CTD-2031P19.4, GU182354.5, GU182358.3, HCG19P, IGHD1-1, IGHD1-14, IGHD1-20,
IGHD1-26, IGHD1-7, IGHD1OR15-1A, IGHD1OR15-1B, IGHD2-21, IGHD4-11, IGHD4-17, IGHD4-23, IGHD4-4, IGHD4OR15-4A, IGHD4OR15-4B, IGHD5-12, IGHD5-18, IGHD5-24, IGHD5-5, IGHD5OR15-5A, IGHD5OR15-5B, IGHD6-13, IGHD6-19, IGHD6-25, IGHD6-6, IGHD7-27, IGHV1OR16-2, IGHVIII-22-2, KRT18P53,
NMTRS-TGA3-1, RP1-66C13.2, RP11-145M9.2, RP11-157B13.10, RP11-23E10.5, RP11-324E6.8, RP11-395E19.5, RP11-432M8.4, RP11-435I10.6, RP11-467N20.8, RP11-552E4.4, RP6-166C19.17, RP6-166C19.18, RP6-166C19.20, RP6-166C19.23, RPL41P5, TRBD1, TRDD1, TRDD2, TRDD3, TSPY16P, USP9YP22, USP9YP24, WI2-1043J20.1, RP11-105L10.1,
CT47A6, TSPY18P, TSPY19P, ELOCP13, TRAPPC2P9, CTD-2579N5.4, RP11-485B17.12, RP1-37N7.7, RP11-42I10.3, CYP3A137P, AC006335.10, KRTAP9-11P, RP5-1193P9.2, AC010154.2, KRTAP5-14P, DUX4L12, CH17-223I5.7, GU182354.3, RP11-492L8.1, AL135842.1, RP4-608O15.3, RP11-790L1.3, RP11-1236K1.11, PRAMEF28P, AP000351.4,
KSR1P1, RP5-1014O16.9, CTB-147N14.7, RPS27AP14, RP11-568A7.1, REXO1L4P, RP6-166C19.12, RP6-166C19.13, RP6-166C19.15, RP6-166C19.16, RP6-166C19.19, RP6-166C19.21, RP11-932O9.3, RP1-202I21.3, RP11-564H18.1, SLC25A1P2, RP11-373F14.2, RP11-153F5.2, RP11-160K17.1, GU182353.5, PLA2G12AP2, GU182355.5, RP1-232L24.5, RP11-167H9.1, RP11-657G5.2,
ELOCP5, AC009947.2, RP1-138A5.2, CTD-2194M22.1, RP5-901A4.5, RP11-726G23.8, RP11-1437A8.7, RP11-23E10.7, ELOCP4, RP11-700E23.3, AC137527.2, USP9YP8, GU182352.6, RP11-75A5.1, AC004386.3, RP1-209B9.2, RP11-144A16.4, RP11-521D12.4, RP11-450H5.4, RP1-107N3.2, AC007557.5, AGPAT5P1, RP11-475F14.1, CTC-457E21.7, RP11-14J16.1,
AC009518.3, AC007274.5, OR9G2P, RP11-468N14.8, RP3-393B19.1, RAB12, RP11-121C1.1, ELOCP17, RP11-148O7.2, RP11-37O16.8, MTCO3P46, RBM22P7, RP13-359K18.1, TRIM60P10Y, CRPP1, AC006445.1, WBP1LP5, IGHVIII-25-1, TAAR7P, MRPS17P3, RCC2P2, HMGN1P34, RP5-1021I20.7, AC009121.1, RP11-484M3.5,
HLA-DQB3, AC007274.2, RP4-667H12.4, RP11-510N19.3, IGHD2OR15-2A, IGHD2OR15-2B, DEFB117, HLA-N, MTND5P22, CTD-2331H12.9, RP11-380I20.2, ELOCP11, ELOCP16, RP11-366N18.2, GS1-388B5.6, MTND1P1, TSPY24P, HSPE1P24, MEF2AP1, AL133475.1, NOVA1, REXO1L9P, CH17-184J24.3, CH17-184J24.4, CH17-220P3.1,
CH17-220P3.2, CH17-220P3.3, IGKV3-34, RP11-295P22.3, ELOCP10, ELOCP34, RP13-34L8.8, GAPDHP53, REXO1L5P, RP11-1437A8.2, ARL5AP1, MTND4LP3, RP11-163O19.3, OR5AQ1P, RP11-575N15.1, RP11-147B8.3, AC073465.2, RP1-302D9.5, RP11-232A1.2, RP11-370P15.1, AC053503.2, AC010655.1, RP4-655L22.5, RP11-468N14.7, FGFR3P1,
KRTAP20-1, RP3-380C13.2, RP11-468N14.3, RP4-562D20.2, RP11-114H7.3, OR7A18P, CYP2C59P, RBMY2XP, RP11-317O24.3, NDUFA5P7, LCE3B, TEX28P1, TEX28P2, RP11-80N2.2, LLNLF-136C3.1, RP11-1J4.1, CTA-21C21.1, RP1-300I2.3, RP11-598F17.2, MRPS16P3, PHB1P14, ZYXP1, GS1-466O4.3, PCDHGA10, RP11-111N20.4
